Organism: Mus musculus
Source: miEAA, miRTarBase mature

microRNAs (1):
mmu-miR-26a-5p

microRNA set: Phf6
